Organism: Xenopus laevis
Source: Gene Ontology annotations
Aspect: biological process
Evidence codes: IDA direct assay; IEA electronic annotation; ISS sequence or structural similarity

Genes annotated directly (1):
- zfp36l2.S (ZFP36 ring finger protein-like 2 S homeolog): acts upstream of or within, IDA PMID:12748283; ISS

Genes annotated directly: acts upstream of or within, ISS (5):
- ago2.L (argonaute 2, RISC catalytic component L homeolog)
- cnot7.S (CCR4-NOT transcription complex subunit 7 S homeolog)
- pabpc1.L (poly(A) binding protein, cytoplasmic 1 L homeolog)
- pabpc1.S (poly(A) binding protein, cytoplasmic 1 S homeolog)
- zfp36l2.L (ZFP36 ring finger protein-like 2 L homeolog)

Genes annotated directly: acts upstream of or within, IEA (6):
zfp36.L, zfp36l2l.S, zfp36l1.L, zfp36l2.2.L, XB5726464.S, zfp36l1.S

GO term: positive regulation of nuclear-transcribed mRNA catabolic process, deadenylation-dependent decay
Any process that activates or increases the frequency, rate or extent of nuclear-transcribed mRNA catabolic process, deadenylation-dependent decay.
Identifier: GO:1900153
Synonyms: positive regulation of deadenylation-dependent mRNA decay; positive regulation of mRNA breakdown, deadenylation-dependent decay; positive regulation of mRNA catabolic process, deadenylation-dependent; positive regulation of mRNA catabolic process, deadenylylation-dependent; positive regulation of mRNA catabolism, deadenylation-dependent; positive regulation of mRNA catabolism, deadenylylation-dependent
Parent terms: is a positive regulation of mRNA catabolic process; is a regulation of nuclear-transcribed mRNA catabolic process, deadenylation-dependent decay
Regulates: positively regulates nuclear-transcribed mRNA catabolic process, deadenylation-dependent decay
